Gene list: zfp-3
Species: Caenorhabditis elegans
Database: WormEnrichr library PPI Hubs BioGRID 2018
Set type: interaction partners of the named gene

Genes (14):
- abl-1 (F-actin binding domain-containing protein;Tyrosine-protein kinase;Tyrosine-protein kinase abl-1)
- alp-1 (LIM zinc-binding domain-containing protein;PDZ and LIM domain protein Zasp)
- cgh-1 (ATP-dependent RNA helicase cgh-1)
- cpf-2 (RRM domain-containing protein)
- eps-8 (SAM domain-containing protein;SH3 domain-containing protein)
- ess-2 (Splicing factor ESS-2)
- gad-1 (Gastrulation defective protein 1)
- gei-4 (BZIP domain-containing protein)
- lit-1 (Serine/threonine kinase NLK)
- mpk-1 (Mitogen-activated protein kinase mpk-1)
- pat-12 (Protein pat-12)
- sorb-1 (SH3 domain-containing protein;Sorbin and SH3 domain-containing protein 1 homolog)
- T04C9.1 (Rho GTPase-activating protein 26;SH3 domain-containing protein)
- uaf-1 (Splicing factor U2AF 65 kDa subunit)
